GO term: regulation of carbohydrate utilization
Species: Aspergillus nidulans FGSC A4
Database: Gene Ontology annotations
Description: Any process that modulates the frequency, rate or extent of carbohydrate utilization.
Identifier: GO:0043610
Parent terms: is a regulation of response to nutrient levels
Regulates: regulates carbohydrate utilization
Aspect: biological process
Evidence codes: IEA electronic annotation

Genes annotated directly (1):
- ANIA_05973 (serine/threonine protein kinase pkcB): involved in, IEA
